Organism: Homo sapiens
Source: Harmonizome dataset TISSUES Text-mining Tissue Protein Expression Evidence Scores
Set type: tissue
Association: protein-tissue associations from automated text-mining of biomedical literature
Measurement: association by text-mining

Genes (68):
PSMD10 ONECUT1 ANKRD17 PJA1 TBX18 HHEX NAV3 GATA4 GATA6 SLC38A4 HLX SOX17 FOXA1 HNF4A FOXA3 CELF1 ELAVL4 TCF21 HNF1B FOXA2 FABP2 THBS4 ELAVL2 NEU2 DLK1
GATA5 LHX2 ZFYVE9 HESX1 BMP4 PTF1A TBX3 MNX1 ANXA4 ANK1 STAB2 PAOX ZFPM1 NRTN SLC1A5 PSMA7 AFP RBP4 AMBP ELAVL3 APC PROX1 GRN TTR ELAVL1
OTX2 AANAT ALB FSCN1 EPCAM FGF8 HNF1A LYVE1 MECOM JAG1 KLF10 SDF4 CAST GLI1 KRT19 SREBF1 FGF7 NOTCH1

Gene list: liver bud
A diverticulum from the foregut that gives rise to the liver and its ducts. (BRENDA Tissue and Enzyme Source Ontology, BTO_0001642)
